superpathway of purine nucleotide salvage
Homo sapiens, Biocyc, Enrichment Map gene sets

Identifier: PWY66-409

Genes (29):
- AK7 (adenylate kinase 7)
- PNP (purine nucleoside phosphorylase)
- AK1 (adenylate kinase 1)
- NME2 (NME/NM23 nucleoside diphosphate kinase 2)
- IMPDH1 (inosine monophosphate dehydrogenase 1)
- ADSS2 (adenylosuccinate synthase 2)
- RRM2B (ribonucleotide reductase regulatory TP53 inducible subunit M2B)
- NME7 (NME/NM23 family member 7)
- ADSS1 (adenylosuccinate synthase 1)
- AK3 (adenylate kinase 3)
- RRM1 (ribonucleotide reductase catalytic subunit M1)
- IMPDH2 (inosine monophosphate dehydrogenase 2)
- NME4 (NME/NM23 nucleoside diphosphate kinase 4)
- GMPS (guanosine monophosphate synthase)
- NME1 (NME/NM23 nucleoside diphosphate kinase 1)
- NME3 (NME/NM23 nucleoside diphosphate kinase 3)
- NME6 (NME/NM23 nucleoside diphosphate kinase 6)
- RRM2 (ribonucleotide reductase regulatory subunit M2)
- ADA (adenosine deaminase)
- HPRT1 (hypoxanthine phosphoribosyltransferase 1)
- NME5 (NME/NM23 family member 5)
- AK5 (adenylate kinase 5)
- APRT (adenine phosphoribosyltransferase)
- AK8 (adenylate kinase 8)
- ADK (adenosine kinase)
- ADSL (adenylosuccinate lyase)
- AK2 (adenylate kinase 2)
- GUK1 (guanylate kinase 1)
- AK4 (adenylate kinase 4)
